# protein refolding

Organism: Candidozyma auris
Source: Gene Ontology annotations
Aspect: biological process
Evidence codes: IEA electronic annotation

The process carried out by a cell that restores the biological activity of an unfolded or misfolded protein, using helper proteins such as chaperones.

Genes annotated directly (2):
- CJI97_004032: acts upstream of or within, IEA
- HSP104 (chaperone ATPase HSP104): acts upstream of or within, IEA

Identifier: GO:0042026
Parent terms: is a protein folding
